GO term: organ induction
Species: Homo sapiens
Database: Gene Ontology annotations
Description: The interaction of two or more cells or tissues that causes them to change their fates and specify the development of an organ.
Identifier: GO:0001759
Synonyms: induction of an organ
Parent terms: is a regulation of animal organ formation; is a developmental induction; is a positive regulation of animal organ morphogenesis
Regulates: positively regulates specification of animal organ identity
Child terms with annotated genes: heart induction (8)
Aspect: biological process
Evidence codes: ISS sequence or structural similarity

Genes annotated directly (1):
- SIX1 (SIX homeobox 1): involved in, ISS

Further genes annotated to more specific terms (8):
BMP2, BMP4, DKK1, GATA5, MESP1, POU5F1, ROBO1, ROBO2
